# porphyrin-containing compound biosynthetic process

Organism: Xenopus tropicalis
Source: Gene Ontology annotations
Aspect: biological process
Evidence codes: IBA biological aspect of ancestor; IEA electronic annotation

The chemical reactions and pathways resulting in the formation of any member of a large group of derivatives or analogs of porphyrin. Porphyrin consists of a ring of four pyrrole nuclei linked each to the next at their alpha positions through a methine group.

Genes annotated directly (1):
- rsad1 (radical S-adenosyl methionine domain containing 1): acts upstream of or within, IEA | involved in, IBA

Genes annotated directly: acts upstream of or within, IEA (4):
- cpox (coproporphyrinogen oxidase)
- hmbs (hydroxymethylbilane synthase)
- ppox (protoporphyrinogen oxidase)
- urod (uroporphyrinogen decarboxylase)

Further genes annotated to more specific terms (10):
uros, alad, flvcr1, cox10, alas2, fech, tmem14c, cox15, alas1, atp5if1

Identifier: GO:0006779
Parent terms: is a porphyrin-containing compound metabolic process; is a tetrapyrrole biosynthetic process
Child terms with annotated genes: uroporphyrinogen III biosynthetic process (1); heme biosynthetic process (14)
